# SREBP2 UP

Organism: Homo sapiens
Source: SignatureDB (Staudt laboratory)

Genes (9):
ERG28, GP2, HES6, MVK, REG1B, SC5D, SOD2, TFF3, TM7SF2
